# PMC8519939-41525 2021 248 MOESM5 ESM.xlsx-KRAS 600 LUNG BREAST UP V1 DN-Ensemble Gene ID

Organism: Homo sapiens
Source: Enrichr library Rummagene signatures
Set type: gene sets mined from supplementary tables of open-access papers
Resource: https://rummagene.com/

Labelled up (199):
RAG1, CALML3, S100A7A, KRT1, RBM17, TM4SF4, SERPINA10, GP1BB, COL5A2, MMP27, PLXND1, NPY4R, IFNA7, GABRA4, TAS2R4, AKAP6, BDKRB1, HCN2, CYP21A1P, IFNA8, IL5RA, PGGHG, LGALS9C, S100A7P3, SLC6A9,
EMID1, BRDT, SCN10A, PAQR6, AKR1B15, SYNDIG1, MMP28, FGF1, TNNI3, HTR1B, CALML5, SOX11, GP6, HRK, PDE6B, MEGF8, RARRES2, COL19A1, DRC9, CDH16, IFNA14, RIMS1, UGT2A3, CRABP2, IFNA10,
EPB41L4A, ALOX12B, NAALADL1, PRDM12, TGM1, NINJ1, EPHX2, CD36, AMBN, RTP4, COL2A1, SERPINB13, GLYAT, TRMT9B, BBOX1, PDE3A, ART1, TTLL1, NTF3, NOS1, MAP2K6, KRT16, GLS2, IFNA1, ALDH5A1,
SERPINB3, RYR1, VAX2, RUNDC3B, YPEL1, ADD2, SCARF1, ADGRE1, PTGFR, CLDN8, CD6, TRIM9, MAST3, DTX2, PROC, IFNA16, CALCA, LGALS7, GPRC5B, TBKBP1, IFT140, LGALS9, ENTREP1, CACNA1I, PROM1,
IFNA17, NEIL1, PLBD1, ATP6V1B1, SLC25A23, SCN7A, DPYS, CDH12, CXCR1, PCSK2, NYNRIN, TSHB, FBXO24, OLFML2A, GADD45G, IFNA13, UPK3B, PVALB, IFNA21, CCDC121, DGCR6L, IFI44L, INPP5D, DEFB1, SLC12A3,
KRT13, VPS50, NCR3, S100A7, CRYAB, KRT4, TBR1, KCNMB1, P2RX1, IGFBP2, ELMO1, SAYSD1, APOB, SERPINB4, CIITA, LY6D, MAML3, MTHFR, NSUN6, DPT, ACKR3, LGALS7B, CXCL14, THNSL2, C5AR2,
COBL, APC2, PBX1, DTNB, CNTLN, IFNA5, SOBP, PTPRU, MXD3, PIK3C2B, TNFSF10, IVL, IFNA2, DGCR6, RAMP3, FRAS1, CLCA2, HHLA1, GDNF, IL12RB2, CPB1, CYP21A2, SIDT1, MYH7, VAV3,
AKR1B10, IFNA6, CD248, SLC30A3, ANKRD1, TSBP1, MXRA8, WHRN, PCDHB1, FGFR3, TRPM2, SLC3A1, DENND1C, GAMT, SPTBN2, LGALS9B, IFNA4, TYRP1, ADAMTS20, KCNMB2, NPY4R2, FLT1, PARP3, MYL9

Study: PMC8519939
